Organism: Danio rerio
Source: Alliance of Genome Resources disease annotations
Evidence codes: IEA electronic annotation

Associated genes (2):
- myo7ab (myosin VIIAb): implicated via orthology, IEA based on MYO7A (Hsa), Myo7a (Mmu), ck (Dme)
- myo7aa (myosin VIIAa): implicated via orthology, IEA based on MYO7A (Hsa), Myo7a (Mmu), ck (Dme)

Disease: autosomal recessive nonsyndromic deafness 2
An autosomal recessive nonsyndromic deafness that has material basis in mutation in the MYO7A gene on chromosome 11q13.
Identifier: DOID:0110477
Synonyms: autosomal recessive deafness 2; AUTOSOMAL RECESSIVE NONSYNDROMIC HEARING LOSS 2; DFNB2; neurosensory nonsyndromic recessive deafness 2; NSRD2
Parent terms: is a autosomal recessive nonsyndromic deafness
